Organism: Xenopus laevis
Source: Gene Ontology annotations
Aspect: biological process
Evidence codes: ISS sequence or structural similarity

Genes annotated directly (1):
- tfap2b.L (transcription factor AP-2 beta L homeolog): acts upstream of or within, ISS

Further genes annotated to more specific terms (3):
fzd8.L, invs.L, mecom.S

GO term: distal tubule development
The process whose specific outcome is the progression of the distal tubule over time, from its formation to the mature structure. In mammals, the distal tubule is a nephron tubule that begins at the macula densa and extends to the connecting tubule.
Identifier: GO:0072017
Parent terms: is a nephron tubule development
Child terms with annotated genes: pronephric distal tubule development (3); distal tubule morphogenesis (1)
